Set: TG(22:1(13Z)/20:2n6/20:2n6)
Species: Homo sapiens
Database: Harmonizome dataset HMDB Metabolites of Enzymes
Link: http://www.hmdb.ca/metabolites/HMDB51701
Set type: metabolite
Association: protein-metabolite associations by manual literature curation
Measurement: association by literature curation

Genes (34):
LIPG, CES1, CD36, MGLL, CPT1A, APOB, CETP, PNLIP, PNLIPRP1, LIPC, SLC27A1, APOE, CEL, APOA4, DGAT1, LIPF, APOA1, PNLIPRP2, MOGAT1, APOC3, MOGAT3, MTTP, LPL, APOA5, PNPLA4,
PNPLA3, MOGAT2, LIPE, P4HB, LIPA, DGAT2, CPT2, PLB1, CPT1B
